Gene set: Circadian Clock Genes in Suprachiasmatic Nuclei Neurons
Species: Homo sapiens
Database: Enrichr library Elsevier Pathway Collection
Set type: genes taking part in a curated pathway
Resource: http://www.transgene.ru/disease-pathways/

Genes (41):
ADCYAP1 BDNF BMAL1 CLOCK CREB1 CRY1 CRY2 CSNK1D CSNK1E GNAI1 GNAQ GNAS ITPR1 KCNJ3 MAP2K1 MAP2K2 MAP2K3 MAP2K4 MAP2K6 MAP2K7 MAP3K1 MAP3K5 MAPK1 MAPK14 MAPK3
MAPK8 MTNR1A MTNR1B NGF NGFR NOS1 PER1 PER2 PER3 PLCB1 RORA RORB TRADD TRAF2 TRAF6 VIPR1
